positive regulation of penicillin biosynthetic process
Aspergillus nidulans FGSC A4, Gene Ontology annotations

Any process that activates or increases the frequency, rate or extent of penicillin biosynthetic process.

Identifier: GO:1900198
Synonyms: activation of penicillin anabolism; activation of penicillin biosynthesis; activation of penicillin formation; activation of penicillin synthesis; positive regulation of penicillin anabolism; positive regulation of penicillin biosynthesis
Parent terms: is a positive regulation of penicillin metabolic process; is a regulation of penicillin biosynthetic process; is a positive regulation of secondary metabolite biosynthetic process
Regulates: positively regulates penicillin biosynthetic process
Aspect: biological process
Evidence codes: IMP mutant phenotype

Genes annotated directly (7):
- fphA (protein fphA): acts upstream of or within, IMP PMID:20816830
- palC: acts upstream of or within, IMP PMID:2037230
- palF: acts upstream of or within, IMP PMID:2037230
- palB: acts upstream of or within, IMP PMID:2037230
- laeA (protein laeA): acts upstream of or within, IMP PMID:15075281
- palA: acts upstream of or within, IMP PMID:2037230
- fadA: acts upstream of or within, IMP PMID:11069688
